# ZKSCAN1

Organism: Homo sapiens
Source: miEAA, TransmiR Transcription factors precursor

microRNAs (24):
hsa-mir-10393 hsa-mir-10396a hsa-mir-12136 hsa-mir-1237 hsa-mir-1250 hsa-mir-3143 hsa-mir-3173 hsa-mir-3194 hsa-mir-320a hsa-mir-338 hsa-mir-3614 hsa-mir-3648-2 hsa-mir-3978 hsa-mir-4485 hsa-mir-4666a hsa-mir-4726 hsa-mir-4727 hsa-mir-4734 hsa-mir-5194 hsa-mir-652 hsa-mir-657 hsa-mir-6819 hsa-mir-6842 hsa-mir-7977
